Organism: Mus musculus
Source: Alliance of Genome Resources disease annotations
Evidence codes: IEA electronic annotation; TAS traceable author statement

Associated genes (6):
- Col2a1 (collagen, type II, alpha 1): implicated, TAS (Col2a1<M3J>) PMID:25917818; TAS (Tg(Col2a1*R789C)#Waho) PMID:11771668; TAS (Col2a1<Lpk>) PMID:22028304; 3 more | implicated via orthology, IEA based on COL2A1 (Hsa)
- Hapln1 (hyaluronan and proteoglycan link protein 1): implicated, TAS (Hapln1<tm1Nid>) PMID:9988279
- Rpl10 (ribosomal protein L10): implicated via orthology, IEA based on RPL10 (Sce)
- Rpl10l (ribosomal protein L10-like): implicated via orthology, IEA based on RPL10 (Sce)
- Trappc2 (trafficking protein particle complex 2): implicated via orthology, IEA based on TRS20 (Sce)
- Trappc2b (trafficking protein particle complex 2B): implicated via orthology, IEA based on TRS20 (Sce)

Disease: spondyloepiphyseal dysplasia congenita
A spondyloepiphyseal dysplasia characterized by disproportionate short stature (short trunk), abnormal epiphyses, and flattened vertebral bodies that has material basis in heterozygous mutation in the COL2A1 gene on chromosome 12q13.11.
Identifier: DOID:14789
Synonyms: SEDC; SED congenita; SED, congenital type; Spondyloepiphyseal dysplasia, congenital type; SPONDYLOEPIPHYSEAL DYSPLASIA TARDA, X-LINKED; SEDT
Parent terms: is a autosomal dominant disease; is a spondyloepiphyseal dysplasia
